Organism: Homo sapiens
Source: Human Reference Atlas ASCT+B tables
Organ: allen brain
References: Bakken, Trygve E et al. 2021. “Comparative Cellular Analysis of Motor Cortex in Human, Marmoset and Mouse.” Nature 598 (7879): 111–19. https://doi.org/10.1038/s41586-021-03465-8.; https://doi.org/10.1038/s41586-021-03465-8

Gene markers (4):
- LOC101927874
- LOC105374971 (uncharacterized LOC105374971)
- LOC105376081 (uncharacterized LOC105376081)
- LOC105377703

Cell type: Exc L3-5 RORB LINC01202, allen brain
Located in: Primary motor cortex
